Organism: Gallus gallus
Source: Gene Ontology annotations
Aspect: biological process
Evidence codes: IBA biological aspect of ancestor

Genes annotated directly (1):
- SYNM (synemin): involved in, IBA

GO term: fast-twitch skeletal muscle fiber contraction
A process in which force is generated within fast-twitch skeletal muscle tissue, resulting in a change in muscle geometry. Force generation involves a chemo-mechanical energy conversion step that is carried out by the actin/myosin complex activity, which generates force through ATP hydrolysis. The fast-twitch skeletal muscle is characterized by fast time parameters, high force development and fatiguability.
Identifier: GO:0031443
Synonyms: fast-twitch skeletal fiber contraction; fast-twitch skeletal fibre contraction; fast-twitch skeletal muscle fibre contraction; fast-twitch skeletal myofiber contraction; fast-twitch skeletal myofibre contraction
Parent terms: is a twitch skeletal muscle contraction
